microRNA set: collateral sprouting
Species: Homo sapiens
Database: miEAA, miRPathDB GO Biological process mature

microRNAs (2):
hsa-miR-3659, hsa-miR-200a-3p
